Organism: Rattus norvegicus
Source: miRDB v6.0
Method: targets predicted by MirTarget, scored from 50 to 100; a score above 80 is most likely real

Predicted targets, score 80 to 90 (83):
Abcb10, Abraxas2, Acsl4, Adcy6, Ago1, Agpat4, Alpl, Ankfy1, Ankrd13a, Arcn1, Arid3b, Arx, Bcat1, Bcl2, Bloc1s2, Btbd1, C16h13orf46, C1qtnf3, C8h11orf87, Ccdc68, Celsr3, Chp2, Clmp, Cpne6, Cpne8,
Crat, Crtac1, Eef1e1, Efnb3, Epha4, Fry, Fsaf1, Glo1, Grm1, Grpel2, Gsdma, Hapstr1, Hoxc8, Igf2r, Insc, Klhl29, Lamp1, Lhfpl6, Lingo4, Lrp2, Mapk4, Mapre2, Mogat1, Msx2, Nfkb2,
Nova1, Npl, Ociad2, Otulin, Pitx1, Plxna2, Pum2, Relt, Rgs12, Rhobtb3, Rps6ka5, Rps6kc1, Sec24d, Serpinb5, Sf3b1, Shc1, Siral2, Six4, Slc35f5, Smim13, Sp1, Srsf6, Stxbp5, Synj2, Tifa,
Tmem178b, Tnf, Trnt1, Uba6, Ube2k, Wee1, Zfp36l1, Zfp521

Predicted targets, score 90 to 100 (79):
- Lrrn4cl (LRRN4 C-terminal like)
- Gata6 (GATA binding protein 6)
- Ssr3 (signal sequence receptor subunit 3)
- Tnfaip8 (TNF alpha induced protein 8)
- Rtkn2 (rhotekin 2)
- St7 (suppression of tumorigenicity 7)
- Tnrc6b (trinucleotide repeat containing adaptor 6B)
- Slc43a1 (solute carrier family 43 member 1)
- Lypd6b (Ly6/Plaur domain containing 6B)
- Ttyh1 (tweety family member 1)
- Creb5 (cAMP responsive element binding protein 5)
- Rab22a (RAB22A, member RAS oncogene family)
- Arhgap11a (Rho GTPase activating protein 11A)
- Pdp1 (pyruvate dehydrogenase phosphatase catalytic subunit 1)
- Inpp4a (inositol polyphosphate-4-phosphatase type I A)
- Slc25a46 (solute carrier family 25, member 46)
- Naa15 (N(alpha)-acetyltransferase 15, NatA auxiliary subunit)
- Has2 (hyaluronan synthase 2)
- C2cd2 (C2 calcium-dependent domain containing 2)
- Tmx4 (thioredoxin-related transmembrane protein 4)
- Ephb6 (Eph receptor B6)
- Arap2 (ArfGAP with RhoGAP domain, ankyrin repeat and PH domain 2)
- Prelid2 (PRELI domain containing 2)
- Cox5a (cytochrome c oxidase subunit 5A)
- Rbm41 (RNA binding motif protein 41)
- Itpr1 (inositol 1,4,5-trisphosphate receptor, type 1)
- Efemp2 (EGF-like fibulin extracellular matrix protein 2)
- Cwf19l1 (CWF19 like cell cycle control factor 1)
- Mcoln1 (mucolipin TRP cation channel 1)
- Rnf138 (ring finger protein 138)
- Ssrp1 (structure specific recognition protein 1)
- Flrt1 (fibronectin leucine rich transmembrane protein 1)
- Camk1 (calcium/calmodulin-dependent protein kinase I)
- Larp4b (La ribonucleoprotein 4B)
- Ap1s2 (adaptor related protein complex 1 subunit sigma 2)
- Ctps2 (CTP synthase 2)
- Ntrk2 (neurotrophic receptor tyrosine kinase 2)
- Ap3m1 (adaptor related protein complex 3 subunit mu 1)
- Fras1 (Fraser extracellular matrix complex subunit 1)
- Cemip2 (cell migration inducing hyaluronidase 2)
- Dnajc14 (DnaJ heat shock protein family (Hsp40) member C14)
- Nr3c1 (nuclear receptor subfamily 3, group C, member 1)
- Fhip1b (FHF complex subunit HOOK interacting protein 1B)
- Ppat (phosphoribosyl pyrophosphate amidotransferase)
- Zfp629 (zinc finger protein 629)
- Ebf2 (EBF transcription factor 2)
- Ezr (ezrin)
- Atf6 (activating transcription factor 6)
- Zcchc24 (zinc finger CCHC-type containing 24)
- Stk17b (serine/threonine kinase 17b)
- Hyal4 (hyaluronidase 4)
- Ccdc117 (coiled-coil domain containing 117)
- Chp1 (calcineurin-like EF-hand protein 1)
- Rere (arginine-glutamic acid dipeptide repeats)
- Ap2a2 (adaptor related protein complex 2 subunit alpha 2)
- Klhl24 (kelch-like family member 24)
- Foxc1 (forkhead box C1)
- Rreb1 (ras responsive element binding protein 1)
- Bmpr1a (bone morphogenetic protein receptor type 1A)
- Gcnt2 (glucosaminyl (N-acetyl) transferase 2)
- Esrrg (estrogen-related receptor gamma)
- Arl8b (ARF like GTPase 8B)
- Dnm2 (dynamin 2)
- Clca4l (chloride channel calcium activated 4-like)
- Hook3 (hook microtubule-tethering protein 3)
- Zfp423 (zinc finger protein 423)
- Lsm5 (LSM5 homolog, U6 small nuclear RNA and mRNA degradation associated)
- Farp1 (FERM, ARH/RhoGEF and pleckstrin domain protein 1)
- Evc2 (EvC ciliary complex subunit 2)
- Frs2 (fibroblast growth factor receptor substrate 2)
- Epha5 (EPH receptor A5)
- Hsd17b12 (hydroxysteroid (17-beta) dehydrogenase 12)
- Spryd7 (SPRY domain containing 7)
- Ranbp6 (RAN binding protein 6)
- Dmtf1 (cyclin D binding myb-like transcription factor 1)
- Dpf1 (double PHD fingers 1)
- Pax9 (paired box 9)
- Tox3 (TOX high mobility group box family member 3)
- Sdhaf1 (succinate dehydrogenase complex assembly factor 1)

microRNA: rno-miR-211-5p
